GO term: antibacterial peptide secretion
Species: Mus musculus
Database: Gene Ontology annotations
Description: The regulated release of an antibacterial peptide from a cell or a tissue.
Identifier: GO:0002779
Parent terms: is a antimicrobial peptide secretion; part of antibacterial peptide production
Aspect: biological process
Evidence codes: IMP mutant phenotype

Genes annotated directly (1):
- Mmp7 (matrix metallopeptidase 7): acts upstream of or within, IMP PMID:11248802
